# ZBTB6 (zinc finger and BTB domain containing 6)

Organism: Homo sapiens
Source: ChEA3 tissue library, colon
Content: genes co-expressed with the factor in samples of this tissue

Co-expressed genes (300):
SMG8, ADNP2, RBAK, GTF3C4, HASPIN, NKRF, FBXO5, DHX9, FOXD1, WDR43, FBXO45, ZKSCAN4, UHMK1, ZNF35, UBFD1, SLC39A6, GCC1, CRKL, TCEA1P4, ADO, PLK4, PTPN11, ZNF146, ERCC6L, ZNF24,
ZNF281, UBE2FP3, EXOC8, YRDC, SMIM13, YOD1, ATP6V1E2, SET, RRN3, FOXN2, CBX8, ZNF670, ZNF367, PRPS1P2, POLR1B, XRCC5, RPRD1A, GRPEL2, HBS1L, RFWD3, EIF2S1, AHCTF1, RAD23B, CDC25A, MTHFD2,
TRIM37, TMX2P1, RHOQP1, RLIM, PPAT, RBM27, RANBP6, ETF1, ZNF8-ERVK3-1, ZNF597, FIGNL1, TWNK, TSSK5P, CCNT1, POLR1F, ZNF416, UBQLN1, CCT6A2P, MTPN, ZNF324, TCP1, YME1L1, POLR2B, IPO5, MATR3,
ICE1, NCAPG, RP11-598P20.3, SRSF1, CCT2, ABCE1, UTP18, OVGP1, CCT8, NAA15, TGS1, TSN, ZNF184, WDCP, ZNF180, IARS1, THAP12, ILF2, CPNE3, CAND1, PCGF6, ARPP19, DDX21, CLTC, VRK1,
DDX28, LRRC58, NUP50, XPO1, EID2, MED1, EPOP, ZBTB39, MCTS2, ZIC5, DCLRE1A, SNRNP48, HSF2, TPRKBP2, TTC27, DTL, PRPF4, MIEF1, KDM1A, C4orf46, SDE2, GTF2H3, ORC1, SUPT4H1P1, INTS2,
SELENOI, MIS18A, RACGAP1, TOPBP1, HAUS6, DIS3, MCMBP, MCM2, TRMT10C, ZMYM1, WDR36, WDR75, GLO1, ZNF830, TAF5, ATMIN, KBTBD7, KTI12, CCSAP, DUSP4, MED26, CKAP2L, CCDC43, ALKBH8, NEMP1,
GAS2L3, C1QBP, CENPF, MAK16, DBF4, CSNK2A1, MAD2L1, GRPEL1, AGPAT5, YWHAG, GNPDA2, ZC3H15, MAGEA2B, BTBD1, MASTL, PBK, PLD6, FASTKD5, NUP153, POLR3G, CYCSP10, USP1, SUPT16H, NUDT5, DPY19L1,
SOCS7, CDCA2, WDR3, THUMPD3, NCAPG2, TRIT1, GTPBP4, RP11-573D15.1, UBA6, RP11-253M7.3, DBIL5P, TTF1, CBFB, CNTF, SMARCA5, AASDHPPT, ARHGAP11A, RBM12, DEPDC1B, RP11-231P20.5, CDK1, NIPA1, DDX47, DCTN4, DESI2,
GZF1, RNF139, GEMIN4, MBLAC2, PHKA1, ESF1, CCT4, PDCD2, NOC3L, BBS10, BZW1, MSANTD4, XPOT, RLF, ZNF770, PHF13, KIF14, NKIRAS1, CYB5D1, FANCM, RBBP8, MSH2, CAMSAP1, AFG2B, NAA50,
NUP93, MIS12, MYC, NEDD1, BCLAF1, KLHL15, GTF2F2, NUDT21, XRN2, DHX40, EXO1, GTF3C3, ZIC2, WDHD1, EIF4B, PSMD14, CCNJ, AL022067.1, TFAM, RNF225, DPRXP1, BAG5, NUP205, MARS2, ZNF616,
CAPRIN1, G2E3, ANAPC1, SERBP1, ZBTB11, IPO7, TICRR, CKAP5, EXOC5, DDN, ZWILCH, RC3H2, DLGAP5, PPP4R2, RPUSD2, TNPO1, G3BP2, SERTAD2, EXOSC9, GPR180, NMD3, POLR2M, POLA1, NPM1, NUP160,
QSOX2, NUF2, NCBP1, THOC3, AUNIP, HNRNPK, NCAPD3, RRM1, SF3B3, TAF1A, CCT3, LARP4, ZNF263, TARS1, AC091180.1, XPO5, PDS5A, ALYREF, RP11-243J16.8, CCT6A, TEX10, VBP1, RP11-536L3.4, BMI1, RAN
